Transcription factor: ZNF655 (zinc finger protein 655)
Species: Homo sapiens
Database: ChEA3 tissue library, retina
Content: genes co-expressed with the factor in samples of this tissue

Co-expressed genes (300):
NAA16, CREB1, BCLAF1, NSD3, CCNT2, SF3B1, PHF20L1, PMS1, TRMT13, SREK1, ZMYM5, EFCAB7, RCOR3, OGA, UBXN7, NKTR, DCAF16, PGAP1, MATR3, U2SURP, C9orf72, MAP4K3, GTF2I, OSGEPL1, ZNF84,
SNAPC3, ZNF197, ZMYM2, MON2, TRIM33, ZBTB26, CEP290, ZFYVE16, UBR5, NR2C2, CREBZF, FNBP4, PNISR, FAM76B, SPAST, NR2C1, SEPSECS, ATF7IP, SRSF10, PPWD1, MTF2, MASP2, CPSF6, IFT80, MED23,
DMTF1, SP3, HNRNPH1, TTLL7, SLC25A36, PCF11, CCDC14, CEP85L, RBM12B, RNPC3, TRAPPC11, ZNF721, SRSF11, PHIP, ZFP37, FAM117B, SMARCAD1, CDH12P2, CCT6A3P, KLHL23, DPY19L2, SH3YL1, RP4-777O23.3, TIA1, SECISBP2,
CASD1, MAP3K7, RFX3, SFPQ, SENP7, ZBTB10, TTC14, BTAF1, EPC2, PRPF39, ANAPC4, FUBP1, ZFP62, PBRM1, N4BP2, MARCHF6, SUPT20H, NSUN6, COG3, HECTD2, ZSCAN23, SMARCA5, LATS1, AHSA2P, DHX36,
WDR27, TTC21B, ANKRD49, RASA1, RP11-295P9.13, RBBP4, SKIL, C8orf44, YTHDC2, ZNF138, EMSY, SOS2, KMT5B, GLCCI1, PPIEL, MIER3, CAND1, HP1BP3, TNKS, ZNF117, FAM13B, NHLRC3, PURG, LZTFL1, ATM,
CXXC4, RP4-635E18.9, MED13L, PHOSPHO2, PUM2, CCDC88A, SIRT1, CCDC39, PPP4R2, SOX4, HNRNPU, TOP2B, METTL14, TRDMT1, C2CD5, YEATS2, FAM184A, DNAJC24, LCORL, TUT4, CGGBP1, CEPT1, JMY, CBR4, NDUFAF7,
CHD1, TENT2, CCNL1, THUMPD2, ARL5B, CCT6A2P, CSRNP3, PKN2, NIPBL, PRP4K, PAN3, PAPOLG, TRIM24, WDR19, CEP57, TCERG1, UBXN4, GPM6A, MAPK8, RP11-213G2.3, YAE1, CLHC1, ZNF654, USPL1, RUFY2,
INTS8, ZNF189, UHRF2, EIF4A2, LRP6, ZNF704, PAG1, LGR4, ZBED8L, CTC-493P15.2, CRACD, TRIM13, ZNF789, DYRK2, ZNF214, SNX13, THAP9, BACH2, ANKRD10, CLK1, WDR11, REV1, MFN1, AGFG1, MTERF2,
ZNF140, DPY19L2P1, FBXO11, ZNF605, PCGF3, PDE7A, UBE2D1, MRPS31P5, ZNF33B, RNF214, HAUS3, POLK, RBM26, DHX15, ODR4, RB1CC1, CIBAR1, CCDC82, EIF3EP1, RGS17, AMER2, PCNX4, ZC3H11A, ZC3H12C, AGAP5,
C14orf39, FBXO30, PTPRZ1, PPP4R3A, KIDINS220, NBPF12, CNTRL, CNOT6, CTAGE3P, MEIS1, ZKSCAN1, ARID4B, TFDP2, SLC25A27, ZNF454, ZSCAN12, ZKSCAN7, SLCO5A1, C2orf68, ZDHHC17, DCTN4, MARCKS, TMEM161B, KPNA1, ZNF518A,
AASDH, YTHDC1, WDR35, ADGRL2, TMEM218, N4BP2L2, IQCB1, RC3H2, KRIT1, RFXAP, DCP1A, CARF, AGO4, RBAK, RPL5P30, AC125232.1, HNRNPDL, PTBP2, DHX9, ZNF292, ZRANB2, EXOC1, MLLT10, MSL2, PHF14,
CCDC112, CHD7, SLC44A5, RSRC2, FZD3, LRRC40, ZNF354A, NEK3, MYSM1, AKT3, RCBTB1, TRIM71, WDR48, CCNG2, ELOCP19, PANK3, ZNF678, SAMTOR, IL18BP, KIAA1958, NFXL1, CAMSAP2, KMT2E, DENND4C, SCRN3
